Set: termination of RNA polymerase II transcription
Species: Homo sapiens
Database: Harmonizome dataset GO Biological Process Annotations 2025
Description: The process in which the synthesis of an RNA molecule by RNA polymerase II using a DNA template is completed. (Gene Ontology, GO_0006369)
Link: http://amigo.geneontology.org/amigo/term/GO:0006369
Set type: biological process
Association: gene-biological process associations from curated gene annotations
Measurement: association by literature curation

Genes (13):
- SSU72L6 (SSU72 like 6)
- SETX (senataxin)
- SSU72L4 (SSU72 like 4)
- SSU72L2 (SSU72 like 2)
- SSU72 (SSU72 homolog, RNA polymerase II CTD phosphatase)
- TTF2 (transcription termination factor 2)
- SSU72L5 (SSU72 like 5)
- SSU72L1 (SSU72 like 1)
- MAZ (MYC associated zinc finger protein)
- SSU72L3 (SSU72 like 3)
- XRN2 (5'-3' exoribonuclease 2)
- SCAF8 (SR-related CTD associated factor 8)
- PCF11 (PCF11 cleavage and polyadenylation factor subunit)
